Organism: Homo sapiens
Source: Harmonizome dataset CCLE Cell Line Gene CNV Profiles
Set type: cell line
Association: gene-cell line associations by copy number variation of gene across cell lines
Measurement: copy number variation by microarray

High copy number (1213):
ZEB1, CDH13, ADNP2, NUP93, CDYL2, DNAJA1P5, RASSF1, ADAD2, OLFM3, KCNG4, HSDL1, TAF1C, DYNLRB2, MIR3182, DNAAF1, WFDC1, HSD17B2, SDR42E1, LOC100129617, S1PR1, MIR4720, GAN, BCO1, GDAP2, SPAG17,
WDR3, CMC2, CENPN, ATMIN, C16orf46, GCSH, SOX13, LINC00303, CCDC169, CCDC169-SOHLH2, PLCG2, SHLD2, ADGRB3, MIR138-2, PLEKHM2, COX10-DT, CDRT15P1, PKD1L2, SLC38A8, NECAB2, MBTPS1, OSGIN1, MAF, C1QL3, PTER,
MPHOSPH6, VCAM1, GPR88, EXTL2, LINC01349, CDC14A, DPH5, SLC30A7, SPMAP2, LINC00923, NR2F2, MIR1469, SPATA8, ARRDC4, CDRT7, MIR553, RTCA, NT5M, PLD6, FLCN, COPS3, MPRIP, TNFRSF13B, ZDHHC7, MEIS3P1,
CRISPLD2, MIR1288, SNORD65, UBB, TRPV2, SNORD49B, SNORD49A, CENPV, ZNF287, ZNF624, PIGL, SNHG29, LRRC75A, KRT16P2, CMIP, FAM106C, USP32P1, CCDC144A, NDUFAF2, MIR3201, RABL2B, ACR, KCNJ8, HAPSTR1, KLHL36,
CYP4F12, COTL1, DKFZP434A062, GPSM1, QSOX2, PTPRM, TMEM108, NTAN1, RRN3, MIR4731, TEKT3, PMP22, RPL23AP82, SHANK3, PPP6R2, TTC19, ZSWIM7, ADORA2B, CPT1B, CHKB-CPT1B, NCOR1, MEAK7, LYSMD4, DNM1P46, DENND6B,
HDAC10, MAPK11, MAPK12, PLXNB2, LOC284933, GYS2, LDHB, LOC100287036, MIR4714, SPATA2L, SPATA33, CHMP1A, CDK10, SNORD68, SPG7, DPEP1, CMAS, ABCC9, CPNE7, RPL13, LOC400558, LINC00304, ACSF3, SLC22A31, CDH15,
ZNF778, YWHAH-AS1, YWHAH, SLC5A4, RFPL2, AP1B1P1, SLC5A1, USP10, SNORA37, MBD2, C18orf54, POLI, STARD6, CCDC68, RAB27B, DYNAP, MIR4529, TCF4, MIR3180-4, CHKB-DT, CHKB, ARSA, MAPK8IP2, LMF2, MIOX,
NCAPH2, ADM2, SBF1, SCO2, TYMP, SYCE3, KLHDC7B, ALDH1A3, MEF2A, LRRC28, TTC23, SYNM, PGPEP1L, FAM169BP, MIR4535, TUBGCP6, H2BP1, FCGR1BP, RUMY2, DRG1, LINS1, EIF4ENIF1, ASB7, ATP2C2, PISD,
DEPDC5, PRR14L, SPATA41, PKD2L1, NOTCH2, SFI1, VPS9D1-AS1, VPS9D1, IGF1R, ANKRD11, SELENOO, RFPL1S, RFPL1, MIR3667HG, ZNRF3-AS1, ZNRF3, C22orf31, ST8SIA1, RFPL3S, RFPL3, RTCB, LOC339666, BPIFC, MIR3199-1, MIR3199-2,
PITPNB, TTC28-AS1, FBXO7, DAP3, MSTO2P, ADAMTS17, TIMP3, GOLT1B, SPX, RECQL, PYROXD1, ALDH3A1, SLC47A2, RHBDD3, EMID1, LINC01194, SDHAP2, MIR570, KREMEN1, NUAK2, LRRN2, CERS3, LINC00628, KISS1, GOLT1A,
ETNK2, REN, MDM4, PIK3C2B, PPP1R15B, XBP1, MIR484, NDE1, SPIRE2, ZNF276, TMEM81, CNTN2, RBBP5, NFASC, CEP20, TMCC2, DSTYK, MARF1, ABCC1, ETNK1, PANX2, TRABD, ALDH3A2, LINC01310, LARGE-AS1,
MIR4764, AKAP10, C2CD5, ULK2, LINC01630, AFG3L1P, MN1, MIR3653, SNORD125, AP1B1, GAS2L1, RASL10A, EWSR1, CCDC117, HSCB, KLHL42, OVCH1, SLC19A3, SLCO3A1, PIK3R3, PTHLH, FANCA, CENPBD1P, SACK1G, TAFA5,
TBC1D26, CDRT15P2, STK10, PRPSAP2, SLC5A10, COL11A1, SLC47A1, RNF112, ABCC6, CHEK2, MYO5B, MEX3C, ZBTB7C, SNORD58A, SNORD58C, SNORD58B, RPL17, MIR1539, C18orf32, ACAA2, RPL17-C18orf32, SCARNA17, LIPG, MIR4743, HAUS1,
ARK2N, ATP5F1A, ELOA3BP, ELOA2, ELOA3DP, ELOA3P, KATNAL2, PIAS2, HDHD2, IER3IP1, CFAP53, CXXC1, MBD1, MIR4320, SKA1, ARK2C, SMAD2, LOXHD1, MAPK4, MRO, ME2, ELAC1, XYLT1, SMCR5, SREBF1,
MIR33B, MIR4319, SETBP1, MRPS35, REP15, MANSC4, ERGIC2, FAR2, PIK3IP1, PATZ1, MIR3935, KRT17P5, MC1R, TCF25, TUBB3, TRIM16, RAI1, FBXW10B, MPV17L, DEF8, FAM106A, ZBED4, ZNF286B, FOXO3B, TVP23B,
FBXW10, ZNF286A, EVPLL, MIR4744, SMAD7, DYM, MOV10L1, MLC1, CTIF, CIMAP1B, CCDC144BP, CEP170, EPN2-AS1, B9D1, EPN2-IT1, MIR1180, MFAP4, MAPK7, UNC50, COA5, MGAT4A, CNGA3, INPP4A, GID4, TOM1L2,
DRC3, DRG2, ATPAF2, MYO15A, LLGL1, FLII, ALKBH5, SHMT1, SMCR8, MIEF2, TOP3A, TMEM131, LGALS9C, SYN3, MT1F, MT1B, MT1X, MT1H, MT1G, MT1IP, TMPRSS15, MT3, MT4, AMFR, NUDT21,
OGFOD1, BBS2, MT2A, MT1L, MT1M, MT1E, MT1A, MT1DP, MT1JP, TRIM16L, MUC20, TXNDC9, FBXW8, CCDC91, ZKSCAN2, BMERB1, DNM1P41, AFF3, SWT1, TBC1D28, BMAL2, LOC90834, BRD1, IL17REL, GRAP,
AGBL1-AS1, CXADR, BTG3, MIR3928, USP32P2, RNF185, FAM174B, PLA2G3, INPP5J, MIR3200, C12orf71, MED21, RGMA, ST8SIA5, SLC35E4, SMTN, SEC14L6, TCN2, PES1, DUSP18, GAL3ST1, C2orf15, LIPT1, MITD1, MRPL30,
GNAO1, LOC100190986, NPIPB3, TSGA10, C15orf32, ST8SIA2, LINC00930, SELENOM, SLC14A1, CRACDL, VWA3B, SMG1P3, SLC7A5P2, SMCO2, TUG1, PPFIBP1, INTS13, FGFR1OP2, TM7SF3, CHODL, CHP2, ERN2, PLK1, DCTN5, UBFD1,
NDUFAB1, PALB2, UQCR10, CABP7, AQP8, LCMT1-AS2, LCMT1, LOC554206, NIPSNAP1, IL21R-AS1, GTF3C1, IL4R, TRMT1L, SEC14L4, SDC4P, SEC14L3, SEC14L2, RNF215, MTFP1, PIM3, CRELD2, EARS2, GGA2, MIR920, EPN2,
GOLGA6L4, COG7, PDXDC1, LINC00052, MIAT, LOC440300, GOLGA2P7, SLC14A2, THOC5, GABARAPL2, ADAT1, TMEM170A, CHST6, MIR548J, PSTPIP2, TERF2IP, KARS1, SAXO2, MEX3B, SIGLEC15, EPG5, STK38L, MORC2-AS1, PKD1P1, IL21R,
MORC2, EIF5B, MIR9-3HG, LINC00928, RHCG, LYG1, MIR9-3, LYG2, PLEKHA6, USP31, SCNN1B, HS3ST2, CACNG3, REV1, ZMAT5, MIR3175, MYH11, ARHGAP17, RBBP6, FLJ21408, ARMC5, ZNF843, COX6A2, ITGAD, TGFB1I1,
SLC5A2, ASCC2, FOXF1, CCDC157, KIAA1656, FENDRR, ITPR2, LYRM1, POU5F2, ALG12, MTHFSD, FOXL1, FOXC2, FLJ30679, GOLGA6L5P, MIR2277, CRYBA4, ZNF267, NR2F1, NR2F1-AS1, NF2, MIF, PEX11A, PLIN1, MIF-AS1,
ASB9P1, LOC100507217, MESP1, MESP2, WDR93, MIR5094, ANPEP, ARPIN, ARPIN-AP3S2, AP3S2, PEMT, CFDP1, HDDC3, MAN2A2, FES, FURIN, UNC45A, RCCD1, PRC1-AS1, PRC1, SV2B, TICRR, VPS33B, SRRD, HPS4,
TFIP11, EFL1, TPST2, BLM, LIMK2, SPATA6, GSG1L, MIR4515, TM6SF1, RLBP1, FANCI, ABHD2, POLG, BHLHE41, SSPN, MRPS11, MRPL46, LOC146513, LINC00917, ITGAX, ITGAM, BCKDK, PYDC1, MED9, RASD1,
PRSS8, PYCARD, FUS, PRSS36, KAT8, TRIM72, SCNN1G, CPEB1, LOC283692, LOC338963, AP3B2, LOC283693, WHAMM, FSD2, SCARNA15, THUMPD1, AHSP, YBX3P1, CLUHP3, RUSF1, KRABD5, TNRC6A, SLC5A11, KDM8, NSMCE1,
ASPHD2, DET1, SLC7A5P1, AEN, MIR1179, MIR3529, MIR7-2, ISG20, SPN, QPRT, RPTOR, LOC100128531, CRYBB2, CASTOR1, TBC1D10A, LINC00477, MFGE8, ACAN, HAPLN3, UBE2Q2P16, KIF7, CHD2, ZP2, LDAF1, ANKS4B,
ABCA15P, CRYM, DNAH3, CRYBB1, OSM, RBFOX1, LIF, NMB, LINC00933, WDR73, KIAA0825, ZSCAN2, SCAND2P, HORMAD2, LHFPL7, RAMAC, PRSS53, ZNF646, VKORC1, ZNF668, C15orf40, BTBD1, OSBP2, NTRK3-AS1, LOC100862671,
IGSF6, METTL9, SOX5, LOC613037, CORO1A, BNC1, CRTC3, TLCD3B, FIMP1, ALDOA, HDGFL3, DOC2A, HIRIP3, INO80E, LOC100505776, TAOK2, TMEM219, C16orf54, SLC2A11, DERL3, CRYBB3, DCUN1D3, SF3A1, PDE8A, TMX3,
ZG16, KIF22, MAZ, PRRT2, LOC81691, ALPK3, C16orf82, CHCHD10, C22orf15, VPREB3, ZNF70, CD226, TOP1P2, PIWIL3, RTTN, GP2, UMOD, PDILT, SOCS6, SLC28A1, STX4, NTRK3, HS3ST4, UBE2Q2P1, IDH2,
KIAA1671, RASSF8-AS1, SGSM1, SNX29P1, NGRN, LOC730183, SNRPD3, LRRC75B, SEC11A, SH3GL3, AGBL1, EFL1P1, ZNF592, RASSF8, GABARAPL3, ACSM3, ERI2, GDPD3, MAPK3, CDIPTOSP, CDIPT, PAGR1, MVP, YPEL3, SEZ6L2,
TBX6, PPP4C, ASPHD1, KCTD13, ARHGAP11B, ZNF710, GDPGP1, CIB1, SEMA4B, IL27, CLN3, APOBR, TTLL13, XPO6, NUPR1, SGF29, SULT1A2, MMP11, HSBP1, RGL4, KLHL25, MIR1276, GGT1, SMARCB1, DSEL,
GRK3, C22orf42, POM121L10P, CDR2, MIR4519, CTF1, FBXL19-AS1, BCL7C, MIR762, FBXL19, ORAI3, BCRP3, RRN3P2, CPNE2, NFATC2IP, MIR4517, CETP, HSD3B7, STX1B, SETD1A, NLRC5, HERPUD1, SLC12A3, PDZD9, UQCRC2,
CNTNAP4, ARL6IP1, RPS15A, LOC100505549, TUFM, MIR4721, PRKCB, DOK6, MIR548AP, GUCD1, CPLX1, ZNF629, PHKG2, RNF40, CFAP119, FBRS, SNORA30, SRCAP, LOC100131655, LINC00908, LMNTD1, ZNF774, MTMR3, CD19, RABEP2,
TMTC1, SMG1P5, LOC100505474, SBK1, MIR3591, MIR122, EIF4G3, SULT1A1, FECH, ONECUT2, BOD1L2, NARS1, ST8SIA3, LINC-ROR, COQ9, POLR2C, DOK4, CCL17, CIAPIN1, CCL22, CX3CL1, ZNF516, GUSBP11, TXNL1, MOSMO,
VWA3A, EEF2K, LOC339298, GRAPL, LINC02909, SPNS1, LAT, GPR139, SMG1, MLYCD, CES5AP1, ATXN2L, MIR4302, ACSM5, ARB2A, CCDC102B, GDE1, ACSM1, TMC5, CD2BP2, TMEM231, FAM138A, PMAIP1, ALPK2, ZNF532,
KNOP1, IGLL1, IQGAP1, ZDHHC8BP, OTOA, PSME3IP1, LOC400655, CCP110, VPS35L, ZNF785, ZNF764, ZNF688, ZNF689, ZNF236, CHST5, ACSM2A, LOC100505817, TMC7, COQ7, TSHZ1, PTGR3, SEZ6L, ARL2BP, SYCE1L, RSPRY1,
CLEC19A, UPB1, FBXO15, C18orf63, TIMM21, ITPRIPL2, KATNIP, OACYLP, CCBE1, LMAN1, CPLX4, RAX, BCAT1, GPRC5B, MALT1, RRN3P1, SMIM21, ADORA2A, ADORA2A-AS1, HOMER2, ACSM2B, SYT17, ZNF682, WDR7, IRAG2,
SH2B1, LOC100289092, ATP2A1, PLLP, CNDP1, ZNF407-AS1, CNDP2, SUSD2, ZNF407, GGT5, CYB5A, POM121L9P, SEC11C, GRP, DCTPP1, SEPHS2, TBC1D10B, DIPK1C, NETO1, IQCK, SRGAP2B, MIR4719, ZNF747, ZNF768, DNAI7,
ETFRF1, NEDD4L, CABIN1, FBXW4P1, SEPTIN1, MYL11, ZNF771, KRAS, LOC643542, MIR4518, DRICH1, ITGAL, PRR14, POLR3E, NUDT7, ZNF48, ADAMTS18, NOMO3, TTC28, LINC00305, SERPINB8, HMSD, SERPINB10, LARGE1, SERTAD4-AS1,
UTP25, SERPINB2, SPECC1L, SERTAD4, RAB36, HSD11B1, G0S2, BCR, MIR4260, LETR1, LINC00924, SYT14, LOC400654, PLXNA2, SMAD4, LOC284294, TRAF3IP3, C1orf74, IRF6, CAMK1G, LAMB3, LOC606724, SLX1A-SULT1A3, SLX1A, SLX1B,
LOC388242, BOLA2, LOC613038, SULT1A4, SULT1A3, BOLA2B, SLX1B-SULT1A4, CLEC3A, LPGAT1, KCNH1, MIR5011, TPSG1, CACNA1H, PTPRT, SERPINB7, MIR29C, MIR29B2, LOC148696, SMG1P2, LIPI, RFPL4A, RD3, LINC00467, TRAF5, NEK2,
SLC30A1, RCOR3, TPSB2, TPSAB1, TSR3, BAIAP3, GNPTG, UBE2I, TPSD1, C1QTNF8, CD34, CD55, CDH19, IL24, MIR548AV, NPIPB5, RRN3P3, MAP9, NPY2R, SMG1P1, VAT1L, NSL1, TATDN3, FLVCR1-DT, FLVCR1,
ANGEL2, VASH2, PHLPP1, SERPINB5, SERPINB13, SERPINB12, SERPINB4, ZCCHC2, VPS4B, KDSR, AKAP13, SSTR5-AS1, SSTR5, PFKFB2, YOD1, FCMR, C4BPA, C4BPB, FCAMR, PIGR, CR2, C1orf116, HSPA13, CR1L, MIR5583-2,
MIR5583-1, ANKRD20A11P, NRIP1, CRAMP1, SOX8, LMF1, OR4F21, CD46, LOC642423, OTOAP1, UNKL, CR1, SERPINB11, TNFRSF11A, GUCY1B1, TDO2, ASIC5, BATF3, NENF, SNORA16B, GARIN4, MON1B, MIR205HG, MIR205, CCR6,
RELCH, CEP43, TP53TG3D, MIR3122, INTS7, MACROD2, ABCC13, SAMSN1, SAMSN1-AS1, LOC388813, TMEM204, PACC1, MIR3177, AFDN-DT, JPT2, UQCC4, RPS6KC1, FAM234A, ARHGDIG, RGS11, GPR31, DACT2, ATF3, CCDC78, CIAO3,
METRN, HAGHL, ANTKMT, ATP8B1, PPP2R5A, DTL, SLC45A3, RSPH14, GNAZ, PRR25, GNG13, MIR662, CHTF18, PIGN, MIR193B, MIR365A, RPUSD1, SYT4, RBM11, LEMD1-AS1, IFT140, SLC60A1, MIR135B, CDK18, LEMD1,
LOC284578, MPG, HHAT, LINC01558, CCDC154, CLCN7, MCTP2, PDIA2, NHLRC4, CDH7, PRSS27, RPL31P11, ELK4

Low copy number (792):
RGPD8, TYRO3, PDE6H, MIOS, ZC3H6, LINC00668, BUB1, EPHA6, MERTK, CRYBG3, ARL6, ZC3H8, TMEM87B, FBXL5, ARHGDIB, RIOX2, ANAPC1, FBLN7, ASAP1-IT1, ASAP1-IT2, MIR5194, ME3, MIR1324, LINC00960, FRG2C,
GGTLC2, POM121L1P, GTPBP10, MIR3976HG, TMEM200C, MIR3976, KHDRBS3, LINC00977, MIR4317, ARHGAP28, GSDMC, EPB41L3, MIR4273, ANKRD20A12P, RUMY4, PPIAL4G, TMEM71, HPYR1, LINC01270, LOC286094, MIR30D, MIR30B, ZFAT-AS1, CYRIB, LOC100128714,
OR6C1, BCL2L11, MIR4435-2HG, OC90, SLC9A9, RUMY1, AVPR1B, DMBT1, ASAP1, NDRG1, ACOXL, PPP2R3B, LINC00685, PLCXD1, MAP7, GTPBP6, PHF20L1, LOC646719, LINC01465, MIRLET7I, MON2, ADAMTSL3, SRGAP2, DYRK3, RASSF5,
IL10, PDZRN3, CCN4, DNAAF11, IKBKE, PDCL3, CHST10, HHLA1, LAMA1, CSMD3, RPN2, CPLANE1, SLC1A3, LINC01347, RNF19A, LINC01341, VN1R5, ZNF669, LINC02897, MIR3916, ZNF496, NLRP3, OR2W5, GCSAML-AS1, OR2C3,
ZFAT, OR2B11, IL20, ST3GAL1, MIR4772, IL33R, IL18R1, IL18RAP, MIR5696, TBC1D8, RNF149, RPL31, CNOT11, SNORD89, FBXO28, DEGS1, SLA, NMS, LONRF2, RHEX, NTNG1, NIPBL, WDR26, CNIH4, MIR4742,
MIR320B2, LBR, SRP9, ZNF717, STUM, ACBD3, LIN9, MIXL1, PYCR2, LEFTY1, LEFTY2, SDE2, ABCB10, RNF187, DUSP5P1, ACTA1, NUP133, AHCTF1, HNRNPU, ZNF670, ZNF695, ZNF124, ZBTB18, MIR4677, ADSS2,
OR2G3, GCSAML, OR2G2, OR13G1, OR2AK2, OR2W3, OR2L8, OR6F1, OR2T8, OR2M1P, SLC25A21, IL1R2, RFX8, SLC9A2, TMEM182, SLC67A2, MAPKAPK2, IL19, CAPN8, CCDC185, AIDA, MIA3, FAM177B, BROX, TAF1A,
HHIPL2, L3MBTL4, TAF5L, URB2, RAB4A, SPHAR, CCSAP, LINC01549, SNORA36B, MIR664A, IARS2, MIR194-1, MIR215, LINC02817, NVL, PGBD5, BPNT1, ZNF847P, JMJD4, LOC100130093, ITPKB, SNAP47, PSEN2, WNT9A, MIR5008,
GUK1, IBA57, GJC2, H3-3A, MIR3620, MRPL55, ARF1, WNT3A, C1orf35, PRSS38, TRIM17, MIR4666A, H3-4, H2BC26, H2AC25, CAPN9, C1orf198, PPM1H, FAF1, LOC255654, SCCPDH, COX20, CDKN2C, ZNF670-ZNF695, IL36R,
OR2M5, SPMIP3, TG, OR2L1P, OR14A16, OR2L5, OR2L2, OR1C1, OR11L1, DESI2, CTAGE6, APOBEC3A, COA6, IL1R1, SLC30A10, DUSP10, HLX, MIR4753, RBM34, LINC01132, EXOC8, SNRPD2P2, SPRTN, GNPAT, LOC149373,
COQ8A, TFB2M, ARV1, FAM89A, MIR1182, TTC13, TRIM11, CNST, OR2G6, DRC8, MIR4671, OR2L3, TRIM58, LYPLAL1, LINC01354, IRF2BP2, MAP4K4, TP53BP2, CAPN2, EPRS1, EFR3A, B3GALNT2, MIR1537, RGPD4, TBCE,
GGPS1, ARID4B, TRIM67, FSAF1, AGT, PARP1, RGPD3, ST6GAL2, MBD5, MIR3130-1, MIR3130-2, CNIH3, LOC339529, LINC00210, TGFB2-AS1, OR2T12, OR2T33, RRP15, SLC9A4, NPAS2, ECRG4, OR2M4, OR2M2, OR2M3, RPA4,
RGPD4-DT, IL1A, IL1B, CKAP2L, TSNAX, IL37, FLJ42351, LINC00582, SLC20A1, POLR1B, CHCHD5, TTL, OR2T1, ROBO2, JAKMIP2, ERO1B, COG2, NID1, LYST, GNG4, LINC00184, MIR663B, LINC01387, DISC2, HEATR1,
LGALS8-AS1, PLGLA, MAP1LC3C, EXO1, SLC5A7, DPYD, FASTKD2, MDH1B, ENAH, LINC01102, PANTR1, POU3F3, LINC01114, LYPLAL1-AS1, CATSPERE, TGFBRAP1, GPR45, MRPS9, FHL2, TSLIG2, OR2T6, OR14C36, OR2M7, SYNE1, CHSY3,
IL36B, IL36A, IL36G, FOXD4L1, LOC100499194, MIR4782, ACTR3, PAX8, PAX8-AS1, TLR5, ULK4, JAKMIP2-AS1, MTARC1, CHML, EDARADD, IL36RN, TFCP2L1, TSN, OPN3, DNAH14, PROX1, LINC00538, IL38, LGALS8, ANKRD30BL,
FH, MIR4267, CPO, MIR4427, KCNK1, MAP3K21, MAP10, KCTD3, TGFB2, CCDC138, SULT1C2, SH3RF3-AS1, MIR4265, MIR4266, TMEM177, CFAP221, PTPN4, TMEM37, UXS1, TMEM185B, LOC285000, DPP10-AS1, DDX18, INSIG2, CCDC93,
DBI, OR2T4, CCDC74B, MED15P9, TARBP1, SLC35F5, LINC01191, PSD4, RABL2A, RPS7P5, LINC01139, EPHX1, AURKAP1, RNU5F-1, C1orf115, MARK1, KMO, POLR2J3, NIFK, ZNF678, SOWAHC, SEPTIN10, MTR, RNU4ATAC, SDCCAG8,
GREM2, OBSCN, EN1, MIR2355, RANBP2, GCC2, SULT1C4, SULT1C3, LINC01101, INHBB, SUSD4, SULT1C5P, C2orf76, OR5H2, OR5H6, OR5K4, OR5K1, CNTN3, GPR15, CLDND1, OR5K2, ST3GAL6-AS1, MTLN, ST3GAL6, ZNG1B,
RAB3GAP2, DPYSL3, PTPN18, VMA22, IMP4, C1QL2, MALL, CDC50CP, NTPCR, SCTR, RALB, UPK3BL1, TMEM63A, POLR2J2, EPB41L5, OR5K3, CPOX, LOC100507334, LOC389033, IWS1, LIMS2, POLR2D, SAP130, GPR17, MYO7B,
AMMECR1L, SFT2D3, MIR4783, PROC, DDX11L2, OR5H1, OR5H14, OR5AC2, OR5H15, HLA-DRB6, LOC100507377, CTSE, SMPD4, GPR148, POTEE, LOC440910, CCDC74A, RAB6D, LINC03124, LINC01120, LOC401010, FAR2P2, ATXN7L3B, CLASP1, TUBA3D,
SIPA1L2, RASA4, CREG2, SMYD2, SPDYE2, SPDYE2B, MAP3K2, CYP27C1, RAB6C, UGGT1, WDR33, HS6ST1, ERCC3, LIMS1, FAM138B, GABRR3, FAM168B, PLEKHB2, AMER3, MIR3123, FAM86DP, COL8A1, MIR4784, MZT2A, SPATA17,
DUSP21, MIR3679, RAB6C-AS1, MARCO, ARHGEF4, MAP3K19, CCNT2, ACMSD, CCNT2-AS1, GALNT2, CDRT15P3, GYPC, CTAGE15, MIR3921, DCUN1D4, EIF2D, LOC100287010, ZP4, KCNK2, SH3RF3, SPATA18, SGCB, LRRC66, WASH2P, RAB3GAP1,
WDR64, NIFK-AS1, RHOU, CENPF, NPAS3, LOC154761, SLC35F3, LOC100130331, LOC100507600, PTPRG, DCBLD2, KCNQ3, IFI44, CHRM3, SRD5A3-AS1, SRD5A3, STEAP3, CXCR4, DARS1, LOC283922, EDAR, USP46, LNX1-AS1, RPRM, IFI44L,
LCT, MCM6, MIR128-1, EGLN1, YY1P2, POTEF, GPR137B, SNORA14B, TOMM20, TCAF2, TMEM165, ABRA, PDCL2, RASL11B, OR14I1, LYPD8, QRFPR, NMU, GNG5, RPF1, RPL21P44, UOX, COPS8, LYPD1, UBXN4,
NXPH2, IMMP1L, MIR2053, DANCR, MIR4449, SNORA26, CLOCK, ERVMER34-1, LINC01618, RNU6-35P, CMSS1, FILIP1L, ANKRD36, PGBD2, MIR4423, CEP135, SSX2IP, SAMD13, DNASE2B, MCOLN3, CHIC2, FIP1L1, LNX1-AS2, RNU5D-1, RNU5E-1,
EMBP1, KYNU, ZRANB3, CRACD, TTLL7, ACKR3, DISC1, TSNAX-DISC1, LOC646626, BCL10, C1orf52, MCOLN2, GSX2, ZEB2-AS1, SPOPL, PDGFRA, PTGFR, ADGRL4, GBX2, GLI2, PPAT, PAICS, AASDH, ARL9, SPINK2,
PLD5, NOA1, POLR2B, FRMD4A, FLJ31662, CNN3, SYDE2, ABCD3, EXOC1, ZEB2, CTBS, HNMT, RAB17, LRR1, RPS29, RPL36AL, MGAT2, DNAAF2, DRC11, ASB18, COA7, KDR, TUT4, GPX7, SHISAL2A,
ADGRL2, ZNF672, ZNF692, REST, PRLH, OR11H1, RWDD3, OR2L13, LINC01599, OR2T5, VCPKMT, ARF6, NEMF, KLHDC2, LOC729970, F3, TLCD4, PRKACB, LOC644145, ARHGAP29, LPAR3, LINC01555, LNX1, NPHP1, MGC27382,
ODF2L, CLCA1, ZNHIT6, KLHDC1, POLE2, LINC01364, LMO4, LINC01140, UGT2A2, C1orf146, BTBD8, EPHX4, MIR760, MIR3124, GCLM, GFI1, PTBP2, LOC100129046, COL6A3, LINC01588, HENMT1, MIR197, GNAT2, RBM44, TEX41,
TMX1, LINC00640, HOPX, L2HGDH, SOS2, IL1RN, DNTTIP2, CCN1, ZNF326, GEMIN8P4, SPMAP2L, ZYG11B, LOC392196, ZNF705D, SH3GLB1, UGT2A1, FERMT2, CLCA3P, MYBPHL, SARS1, CELSR2, PSRC1, FNBP1L, GPSM2, HSP90B3P,
CDC7, EEIG2, LRRC8C-DT, LRRC8B, LRRC8C, GNAI3, SYPL2, ATXN7L2, CYB561D1, GPR61, PCNX2, PSMA5, AMPD2, NRXN3, PRPF38B, TMEM167B, SCARNA2, SPATA42, PCDH11X, DMAC2L, CDKL1, GBP1P1, DDAH1, GBP7, TAF13,
DNAI3, SCLY, ESPNL, CLCA2, HES6, LOC643387, PER2, LOC151174, APOBEC3B, GTF2B, ABHD12B, PTGER2, PTGDR, TXNDC16, GNPNAT1, IGFBP7, SH3BP5L

Gene set: KMS26
cell line derived from haematopoietic_and_lymphoid_tissue (Cancer Cell Line Encyclopedia)
